Relations of Homo sapiens COL1A1 in curated interaction databases, through Pathway Commons

COL1A1 interacts with ABHD14A (BioGRID) [PMID 33961781]; AKAP8 (HPRD) [PMID 12149247]; AKT3 (IntAct/BioGRID) [PMID 32707033]; ANXA1 (IntAct) [PMID 23754495]; ANXA2 (IntAct) [PMID 26848503]; ARHGAP24 (BioGRID) [PMID 36168627]; ARMS2 (IntAct) [PMID 19696174]; ASPH (IntAct) [PMID 26848503]; ATP13A2 (IntAct/BioGRID) [PMID 22645275]; ATP5F1A (IntAct) [PMID 26848503]; BARD1 (BioGRID) [PMID 22990118]; BGN (BioGRID/HPRD) [PMID 7852349, 19542224]; BMP1 (HPRD) [PMID 11283002]; BRCA1 (BioGRID) [PMID 22990118]; BRSK2 (IntAct/BioGRID) [PMID 32707033]; C12orf57 (BioGRID) [PMID 22939629]; CALR (IntAct) [PMID 26848503]; CALU (IntAct) [PMID 26848503]; CAMKMT (IntAct/BioGRID) [PMID 26186194, 28514442, 33961781]; CAPN1 (BIND/BioGRID/HPRD) [PMID 12358155]; CBLL2 (BioGRID) [PMID 33961781]; CCAT1 (BioGRID) [PMID 34431227]; CD200R1 (BioGRID) [PMID 26186194]; CD247 (BioGRID) [PMID 33961781]; CD36 (HPRD) [PMID 2468670].
COL1A1 interacts with CD44 (HPRD) [PMID 1730778]; CD93 (HPRD) [PMID 1377218]; CDC42 (BioGRID) [PMID 31478661]; CDK18 (IntAct/BioGRID) [PMID 32707033]; CHMP3 (BioGRID) [PMID 33961781]; CKAP4 (IntAct) [PMID 26848503]; CNPY2 (IntAct) [PMID 26848503]; COCH (IntAct) [PMID 19013156]; COL18A1 (BioGRID) [PMID 19542224]; COL1A2 (IntAct/BioGRID/HPRD) [PMID 8595806, 18375391, 24981860, 26848503]; COL2A1 (IntAct) [PMID 26848503]; COL5A1 (HPRD) [PMID 8595806]; COL7A1 (BioGRID/HPRD) [PMID 9169408]; COLGALT1 (IntAct) [PMID 26848503]; COLGALT2 (IntAct/BioGRID) [PMID 28514442, 33961781]; CRTAP (IntAct) [PMID 26848503]; CTNND1 (BioGRID) [PMID 33961781]; CYLD (BioGRID) [PMID 27591049]; DCN (HPRD) [PMID 8595806, 9675033]; DDR2 (BioGRID/HPRD) [PMID 9659899, 16884738]; DISC1 (IntAct) [PMID 31413325]; DNAJB11 (IntAct) [PMID 26848503]; DNM3 (BioGRID) [PMID 26186194, 33961781]; EGFR (BioGRID) [PMID 28065597]; ELAVL1 (BioGRID) [PMID 19322201].
COL1A1 interacts with ERAL1 (IntAct/BioGRID) [PMID 26186194, 28514442, 33961781]; ERO1A (IntAct) [PMID 26848503]; ERP29 (IntAct) [PMID 26848503]; ERP44 (IntAct) [PMID 26848503]; FANCC (IntAct/BioGRID) [PMID 34591612]; FGF7 (HPRD) [PMID 11973338]; FKBP10 (IntAct) [PMID 26848503]; FKBP9 (IntAct) [PMID 26848503]; FN1 (IntAct/DIP/HPRD) [PMID 8468356, 20541508, 25290767, 26848503]; FOXD3 (BioGRID) [PMID 33961781]; FOXO1 (BioGRID) [PMID 24981860]; GANAB (IntAct) [PMID 26848503]; GIPC2 (BioGRID) [PMID 26186194, 33961781]; GOLIM4 (IntAct) [PMID 26848503]; HEXIM1 (BioGRID) [PMID 29845934]; HSP90AB1 (IntAct) [PMID 26848503]; HSP90B1 (IntAct) [PMID 26848503]; HSPA1A (BioGRID) [PMID 32687490]; HSPA1B (BioGRID) [PMID 32687490]; HSPA5 (IntAct) [PMID 26848503]; HSPA7 (BioGRID) [PMID 32687490]; HSPA8 (BioGRID) [PMID 32687490]; HTRA1 (IntAct/HPRD) [PMID 15101818, 21622153]; HYOU1 (IntAct) [PMID 26848503]; IGFBP3 (BioGRID/HPRD) [PMID 12735930].
COL1A1 interacts with IGLC1 (BioGRID) [PMID 24981860]; ITGA2 (BioGRID/HPRD) [PMID 2156854, 11359786]; ITGA5 (HPRD) [PMID 1693626]; ITGB1 (BioGRID) [PMID 2156854]; KEAP1 (IntAct/BioGRID) [PMID 32296183]; KIAA1191 (BioGRID) [PMID 33961781]; KIR3DS1 (BioGRID) [PMID 33961781]; KLF15 (BioGRID) [PMID 33961781]; LAIR1 (BioGRID) [PMID 888800000996]; LAIR2 (BioGRID) [PMID 33961781]; LAT (BioGRID) [PMID 33961781]; LIN9 (IntAct/BioGRID) [PMID 28514442, 33961781]; LOX (IntAct) [PMID 21690299]; LPAR1 (IntAct/BioGRID) [PMID 28514442]; LUM (HPRD) [PMID 8595806]; MAG (BioGRID) [PMID 2446864]; MATN2 (BioGRID/HPRD) [PMID 12180907]; MCPH1 (BioGRID) [PMID 29150431]; MFSD13A (BioGRID) [PMID 26186194]; MMP2 (BioGRID/HPRD) [PMID 11368514]; MMP9 (HPRD) [PMID 9878537]; MVP (IntAct) [PMID 26848503]; NID1 (BioGRID/HPRD) [PMID 9733643]; NID2 (BioGRID) [PMID 9733643]; NLRP7 (BioGRID) [PMID 33838681].
COL1A1 interacts with NMRAL1 (BioGRID) [PMID 31796584]; NR3C1 (BioGRID) [PMID 31182584]; NTPCR (BioGRID) [PMID 24981860]; OTUB1 (IntAct/BioGRID) [PMID 26752685]; P3H1 (IntAct) [PMID 26848503]; P3H3 (IntAct) [PMID 26848503]; P4HA1 (IntAct) [PMID 26848503]; P4HA2 (IntAct/BioGRID) [PMID 26848503, 28514442, 33961781]; P4HB (IntAct/HPRD) [PMID 1339453, 26848503]; PAK1 (HPRD) [PMID 10772928]; PARP4 (IntAct) [PMID 26848503]; PAX3 (IntAct/BioGRID) [PMID 24981860]; PDGFA (BioGRID) [PMID 8900172]; PDGFB (BioGRID/HPRD) [PMID 8900172, 10446987]; PDIA3 (IntAct) [PMID 26848503]; PDIA4 (IntAct) [PMID 26848503]; PDIA6 (IntAct) [PMID 26848503]; PEG10 (BioGRID) [PMID 33961781]; PINK1 (BioGRID) [PMID 31300519]; PKD1 (BioGRID) [PMID 11752017]; PLOD1 (IntAct/BioGRID) [PMID 26848503, 28514442, 33961781]; PLOD2 (IntAct) [PMID 26848503]; PLOD3 (IntAct) [PMID 26848503]; PPIA (BioGRID) [PMID 33961781]; PPIB (IntAct) [PMID 26848503].
COL1A1 interacts with PPP1CC (BioGRID) [PMID 30344098]; PRDX1 (IntAct) [PMID 26848503]; PRDX4 (IntAct) [PMID 26848503]; PRELP (BioGRID/HPRD) [PMID 11847210]; PRKCSH (IntAct) [PMID 26848503]; PTBP3 (IntAct) [PMID 22575643]; PXN (BIND) [PMID 15163412]; RANBP6 (BioGRID) [PMID 33961781]; RASGEF1B (IntAct/BioGRID) [PMID 28514442, 33961781]; RCN1 (IntAct) [PMID 26848503]; RIGI (BioGRID) [PMID 32513696]; RNF144A (BioGRID) [PMID 33961781]; RNH1 (BioGRID) [PMID 22939629]; RPS3 (IntAct) [PMID 26848503]; RPSA (IntAct) [PMID 26848503]; SERPINH1 (IntAct) [PMID 26848503]; SLC25A40 (BioGRID) [PMID 33961781]; SMDT1 (BioGRID) [PMID 33961781]; SPARC (IntAct/BioGRID/HPRD) [PMID 2745554, 7034958, 19542224, 26848503]; ST3GAL3 (BioGRID) [PMID 33961781]; TADA1 (BioGRID) [PMID 33961781]; TESPA1 (BioGRID) [PMID 33961781]; TFAP2A (IntAct) [PMID 24835590]; TFAP2C (IntAct) [PMID 24835590]; TGFBI (HPRD) [PMID 12034705].
COL1A1 interacts with TGM2 (IntAct/BioGRID) [PMID 19542224, 26848503]; TGOLN2 (BioGRID) [PMID 35696571]; THBS1 (BioGRID/HPRD) [PMID 3571333, 19542224]; TIMM44 (IntAct/BioGRID) [PMID 28514442, 33961781]; TLE3 (IntAct/BioGRID) [PMID 28514442, 33961781]; TMEM44 (BioGRID) [PMID 33961781]; TMTC4 (BioGRID) [PMID 26186194, 33961781]; TNFAIP3 (BioGRID) [PMID 34839354]; TNFRSF10D (BioGRID) [PMID 33961781]; TOP3B (BioGRID) [PMID 35748872]; TRIM31 (BioGRID) [PMID 34650049]; TRIM41 (BioGRID) [PMID 33961781]; TXN (BioGRID/HPRD) [PMID 12099690]; TXNDC5 (IntAct) [PMID 26848503]; UBC (BioGRID) [PMID 23314748]; UBXN11 (IntAct/BioGRID) [PMID 26186194, 28514442, 33961781]; UGGT1 (IntAct) [PMID 26848503]; VCP (BioGRID) [PMID 33961781]; VWF (BioGRID/HPRD) [PMID 3490481]; YAF2 (IntAct/BioGRID) [PMID 28514442, 33961781]; YIPF1 (BioGRID) [PMID 33961781]; ZNF16 (IntAct) [PMID 21874239].
COL1A1 is in a complex with COL1A2 (IntAct) [PMID 1916105, 14681455, 17876790]; ITGA11 (CORUM) [PMID 10464311]; ITGB1 (CORUM) [PMID 10464311].